microRNA set: fibroblast growth factor receptor binding (GO:0005104)
Species: Rattus norvegicus
Database: miEAA, GO Annotations indirect mature

microRNAs (7):
- rno-miR-214-3p
- rno-miR-320-3p
- rno-miR-322-5p
- rno-miR-331-3p
- rno-miR-494-3p
- rno-miR-99a-5p
- rno-miR-9a-5p
